# insulin receptor substrate binding

Organism: Xenopus tropicalis
Source: Gene Ontology annotations
Aspect: molecular function
Evidence codes: IEA electronic annotation; ISS sequence or structural similarity

Binding to an insulin receptor substrate (IRS) protein, an adaptor protein that bind to the transphosphorylated insulin and insulin-like growth factor receptors, are themselves phosphorylated and in turn recruit SH2 domain-containing signaling molecules to form a productive signaling complex.

Genes annotated directly (4):
- grb2 (growth factor receptor bound protein 2): enables, ISS
- igf1r (insulin like growth factor 1 receptor): enables, IEA
- insr (insulin receptor): enables, IEA
- insrr (insulin receptor related receptor): enables, IEA

Identifier: GO:0043560
Synonyms: insulin receptor substrate [protein] binding; IRS [protein] binding; IRS binding
Parent terms: is a protein binding
